Organism: Gallus gallus
Source: Gene Ontology annotations
Aspect: molecular function
Evidence codes: IBA biological aspect of ancestor; IEA electronic annotation

Genes annotated directly (5):
- EME1 (essential meiotic structure-specific endonuclease 1): contributes to, IEA
- GEN1: enables, IEA
- LOC424727 (structure-specific endonuclease subunit SLX1-like): enables, IBA
- RAD51C (RAD51 paralog C): contributes to, IBA
- XRCC3 (X-ray repair cross complementing 3): contributes to, IEA

GO term: crossover junction DNA endonuclease activity
Catalysis of the endonucleolytic cleavage at a junction such as a reciprocal single-stranded crossover between two homologous DNA duplexes (Holliday junction).
Identifier: GO:0008821
Synonyms: crossover junction endodeoxyribonuclease activity; crossover junction endoribonuclease activity; endodeoxyribonuclease RUS activity
Parent terms: is a DNA endonuclease activity, producing 3'-phosphomonoesters
